# metanephric mesenchymal cell differentiation (GO:0072162)

Organism: Mus musculus
Source: miEAA, GO Annotations indirect mature

microRNAs (19):
mmu-miR-466c-3p mmu-miR-760-3p mmu-miR-879-5p mmu-miR-3470a mmu-miR-369-3p mmu-miR-485-5p mmu-miR-344g-3p mmu-miR-410-3p mmu-miR-466p-3p mmu-miR-20a-5p mmu-miR-1962 mmu-miR-344e-3p mmu-miR-374b-5p mmu-miR-17-5p mmu-miR-335-3p mmu-miR-466b-3p mmu-miR-155-5p mmu-miR-129-5p mmu-miR-344d-3p
